Organism: Xenopus tropicalis
Source: Alliance of Genome Resources disease annotations
Evidence codes: IEA electronic annotation

Associated genes (1):
- polr1c (RNA polymerase I and III subunit C): implicated via orthology, IEA based on POLR1C (Hsa)

Disease: Treacher Collins syndrome 3
A Treacher Collins syndrome that has material basis in compound heterozygous mutation in the POLR1C gene on chromosome 6p21.
Identifier: DOID:0080791
Synonyms: Mandibulofacial Dysostosis, Treacher Collins Type, Autosomal Recessive; TCS3
Parent terms: is a autosomal recessive disease; is a Treacher Collins syndrome
